Organism: Homo sapiens
Source: Enrichr library lncHUB lncRNA Co-Expression
Set type: genes whose expression correlates most with the named gene across public RNA-seq samples
Resource: https://amp.pharm.mssm.edu/lnchub/

Genes (100):
ZNF737, BBIP1, IYD, TXNL1, SLC15A5, MRGPRX1, TCERG1L, IKZF2, CCSER1, SNX1, ABHD12, WDR86, RNF128, SPAM1, TCTN3, ZNF626, TLE5, SLC30A2, PLPP3, PPARG, TMED4, ZNF726, ACSM6, REEP5, DHRS2,
TMEM50B, IQCM, ZNF91, ARMCX2, CYTH2, PM20D1, MUC15, SMAD5, GCNT4, FAM174B, SPMIP8, ZNF433, LMO3, RGL3, NALF2, NPC2, SLC17A5, SFTA3, PDE8B, PTPRM, GLT8D1, ADIRF, SH3GLB2, ACOX1, LCN12,
ST6GAL2, ZNF486, INPP5J, SLC4A5, VSTM4, TAMM41, LRP5L, NKX2-1, UPK2, FAM47A, CPQ, CNNM2, ST3GAL5, HHEX, NPNT, ZNF804B, UGGT2, LIMD1, DAPK2, PPFIBP2, BCAT2, GPC3, HSD17B1, BRAF, FOXE1,
MKRN2OS, TBX3, CD200R1L, ASIC5, PAN2, TEX47, SYTL5, SLC25A29, ZNF66, FBXW12, APLP2, PAX8, FSCN2, PEBP1, SGPL1, TG, LPCAT2, FSCB, FREM2, ST3GAL1, MYLIP, ACER2, LIPG, TSHR, ACOXL

Gene set: LINC02277
